microRNA set: DNA polymerase III complex (GO:0009360)
Species: Homo sapiens
Database: miEAA, GO Annotations indirect mature

microRNAs (191):
hsa-miR-7162-3p, hsa-miR-1915-3p, hsa-miR-3187-3p, hsa-miR-6833-5p, hsa-miR-548n, hsa-miR-6883-5p, hsa-miR-296-3p, hsa-miR-486-3p, hsa-miR-4676-5p, hsa-miR-2276-3p, hsa-miR-3925-5p, hsa-miR-5687, hsa-miR-627-3p, hsa-miR-302c-3p, hsa-miR-4432, hsa-miR-4731-5p, hsa-miR-661, hsa-miR-4701-5p, hsa-miR-498-5p, hsa-miR-548s, hsa-miR-520e-3p, hsa-miR-451b, hsa-miR-3190-3p, hsa-miR-3157-3p, hsa-miR-4290,
hsa-miR-6743-5p, hsa-miR-4254, hsa-miR-4257, hsa-miR-4284, hsa-miR-6721-5p, hsa-miR-204-3p, hsa-miR-4279, hsa-miR-6086, hsa-miR-4728-5p, hsa-miR-3689a-3p, hsa-miR-8057, hsa-miR-588, hsa-miR-4635, hsa-miR-548ao-5p, hsa-miR-203b-3p, hsa-miR-4537, hsa-miR-6499-3p, hsa-miR-6501-3p, hsa-miR-3148, hsa-miR-328-5p, hsa-miR-877-5p, hsa-miR-4696, hsa-miR-196a-3p, hsa-miR-3123, hsa-miR-619-5p,
hsa-miR-17-5p, hsa-miR-6506-5p, hsa-miR-4657, hsa-miR-149-3p, hsa-miR-654-5p, hsa-miR-4483, hsa-miR-450a-1-3p, hsa-miR-4722-3p, hsa-miR-887-5p, hsa-miR-6516-5p, hsa-miR-6774-5p, hsa-miR-106b-5p, hsa-miR-766-3p, hsa-miR-302e, hsa-miR-512-3p, hsa-miR-5571-5p, hsa-miR-2467-3p, hsa-miR-1273h-5p, hsa-miR-520d-3p, hsa-miR-3913-5p, hsa-miR-6785-5p, hsa-miR-6124, hsa-miR-1293, hsa-miR-4668-3p, hsa-miR-3663-5p,
hsa-miR-6134, hsa-miR-4478, hsa-miR-3122, hsa-miR-6727-3p, hsa-miR-302d-3p, hsa-miR-6884-5p, hsa-miR-6866-5p, hsa-miR-6077, hsa-miR-1257, hsa-miR-5089-5p, hsa-miR-628-5p, hsa-miR-4779, hsa-miR-1285-3p, hsa-miR-4314, hsa-miR-93-3p, hsa-miR-4688, hsa-miR-520a-3p, hsa-miR-20a-5p, hsa-miR-373-3p, hsa-miR-3929, hsa-miR-485-5p, hsa-miR-8054, hsa-miR-95-5p, hsa-miR-1281, hsa-miR-4755-3p,
hsa-miR-1976, hsa-miR-7106-5p, hsa-miR-30b-3p, hsa-miR-6780a-5p, hsa-miR-541-3p, hsa-miR-6720-5p, hsa-miR-6770-5p, hsa-miR-6788-5p, hsa-miR-3187-5p, hsa-miR-455-3p, hsa-miR-4662a-5p, hsa-miR-6799-5p, hsa-miR-6779-5p, hsa-miR-4714-3p, hsa-miR-6513-5p, hsa-miR-3609, hsa-miR-508-5p, hsa-miR-3690, hsa-miR-377-5p, hsa-miR-7160-5p, hsa-miR-4491, hsa-miR-6079, hsa-miR-4763-5p, hsa-miR-548av-5p, hsa-miR-1306-5p,
hsa-miR-6809-5p, hsa-miR-7-5p, hsa-miR-1206, hsa-miR-548k, hsa-miR-1915-5p, hsa-miR-6747-3p, hsa-miR-9500, hsa-miR-4668-5p, hsa-miR-526b-3p, hsa-miR-575, hsa-miR-612, hsa-miR-5589-5p, hsa-miR-874-3p, hsa-miR-548ah-5p, hsa-miR-302b-3p, hsa-miR-372-3p, hsa-miR-7158-3p, hsa-miR-939-3p, hsa-miR-4646-5p, hsa-miR-4468, hsa-miR-4454, hsa-miR-6511a-5p, hsa-miR-24-3p, hsa-miR-520c-3p, hsa-miR-3689c,
hsa-miR-3152-3p, hsa-miR-106a-5p, hsa-miR-1827, hsa-miR-4485-5p, hsa-miR-186-3p, hsa-miR-7854-3p, hsa-miR-150-5p, hsa-miR-1298-3p, hsa-miR-3192-5p, hsa-miR-4435, hsa-miR-30c-2-3p, hsa-miR-1910-3p, hsa-miR-6849-3p, hsa-miR-3689b-3p, hsa-miR-4756-3p, hsa-miR-6858-3p, hsa-miR-5189-5p, hsa-miR-3154, hsa-miR-20b-5p, hsa-miR-6764-5p, hsa-miR-302a-3p, hsa-miR-6131, hsa-miR-548ax, hsa-miR-665, hsa-miR-520b-3p,
hsa-miR-4524a-3p, hsa-miR-3145-5p, hsa-miR-4722-5p, hsa-miR-3612, hsa-miR-610, hsa-miR-6128, hsa-miR-93-5p, hsa-miR-3974, hsa-miR-519d-3p, hsa-miR-6860, hsa-miR-650, hsa-miR-338-5p, hsa-miR-4312, hsa-miR-30c-1-3p, hsa-miR-1247-3p, hsa-miR-6512-3p
